hypomyelinating leukodystrophy 18
Danio rerio, Alliance of Genome Resources disease annotations

A hypomyelinating leukodystrophy characterized by onset of global developmental delay in infancy or early childhood that has material basis in homozygous or compound heterozygous mutation in the DEGS1 gene on chromosome 1q42.

Identifier: DOID:0070399
Synonyms: DEGS1-RELATED CONDITION; HLD18
Parent terms: is a autosomal recessive disease; is a hypomyelinating leukodystrophy
Evidence codes: IEA electronic annotation

Associated genes (1):
- degs1 (delta 4-desaturase, sphingolipid 1): implicated via orthology, IEA based on DEGS1 (Hsa)
